Organism: Canis lupus familiaris
Source: Gene Ontology annotations
Aspect: molecular function
Evidence codes: IBA biological aspect of ancestor; IEA electronic annotation

Genes annotated directly (1):
- RSBN1 (round spermatid basic protein 1): enables, IBA; IEA

Genes annotated directly: enables, IEA (4):
- KDM7A (lysine demethylase 7A)
- PHF2 (PHD finger protein 2)
- RAD23A (RAD23 homolog A, nucleotide excision repair protein)
- RAD23B (RAD23 homolog B, nucleotide excision repair protein)

GO term: histone H4K20 demethylase activity
Catalysis of the removal of the methyl group from a modified lysine residue at position 20 of the histone H4 protein. This is a dioxygenase reaction that is dependent on Fe(II) and 2-oxoglutarate.
Identifier: GO:0035575
Synonyms: histone demethylase activity (H4-K20 specific); histone demethylase activity (H4K20-specific); histone H4-K20 demethylase activity; histone H4-methyl-lysine-20 demethylase activity; histone H4K20me demethylase activity
Parent terms: is a 2-oxoglutarate-dependent dioxygenase activity; is a histone H4 demethylase activity
